Organism: Homo sapiens
Source: Harmonizome dataset TISSUES Text-mining Tissue Protein Expression Evidence Scores
Set type: tissue
Association: protein-tissue associations from automated text-mining of biomedical literature
Measurement: association by text-mining

Genes (2705):
ACAN, SOX9, MMP13, COL2A1, COMP, MMP3, ADAMTS5, IHH, ADAMTS4, BMP2, ADAMTS3, COL10A1, IL1B, MMP1, IGF1, TGFB1, RUNX2, IVD, ALPL, ALPG, ALPP, PTHLH, PRG4, BMP7, MATN1,
DCN, BGLAP, FMOD, BGN, TIMP1, FGFR3, FN1, PTH, TGFB3, CNMD, SOX5, CD44, SOX6, GDF5, FGF2, EXT2, VCAN, IL1A, HAPLN1, TNF, MATN3, COL11A2, MMP9, COL11A2P1, BMP4,
BMP6, NOTCH1, SPP1, CHI3L1, EXT1, MIA, FGF1, MMP2, SP7, CCN2, THY1, CILP, COL1A1, HGD, IBSP, MGP, COL9A2, PTGS2, BMP3, TNC, COL9A1, CTSK, ACP3, TGFB2, OSM,
SPARC, COL11A1, NOG, CD34, IL1RN, GDF6, MMP14, FRZB, CHAD, TNFRSF11B, COL1A2, PRELP, ANKH, TIMP3, INS, IL6, SRY, SLC26A2, MMP8, JUN, PCNA, CASP3, MSLNL, SHH, TIMP2,
EPYC, CALCA, DDR2, PTH1R, BMP5, ADAMTS1, TNMD, VEGFA, MSX2, COL9A3, PTCH1, CTSB, MATN4, LUM, PLCL1, FGF18, ADAMTS12, CTSS, OGN, FGFR2, HIF1A, PTGES, GLB1, HAS2, SMAD2,
ANXA5, BCAN, ADAMTS7, DLX5, IGFBP3, ASPN, SHOX, GLI3, PAX1, XYLT1, CCN6, CHRD, UGDH, IL17A, WNT9A, PLA2G1B, GALNS, MATN2, ITGA10, FGFR1, GLI1, COL27A1, TNFSF11, BMPR1A, LAX1,
SDC3, TNFRSF1B, TRPS1, ALB, MCAM, HOXA2, LEP, AKT1, MMP25, TGFBR2, LOX, DKK1, ENPP1, VDR, CRP, ARHGDIA, PAPSS2, PLG, FOS, GDF7, MSX1, UCMA, HOXA13, GAPDH, NPPC,
COL6A1, ESR1, FGF8, MUL1, SMAD3, ELANE, HOXD13, MMP7, NOS2, PPARG, TAC1, GLI2, WNT5A, PTN, CILP2, HTRA1, TSPO, WWP2, CD68, TP53, NANOG, CHI3L2, MAPK14, BARX1, MAPK8,
CTSD, HBA2, GDF2, WNT3A, NES, HOXD12, FGF9, LYZ, SOST, HOXD11, CTSG, HHAT, ADAMTS9, HBA1, B3GAT3, FBN1, CXCL12, MYOD1, SOX2, SERPINH1, SMAD5, CCN4, LCTL, BMPR1B, BMP1,
CHST15, SMO, IGF2, BAX, DNTT, BCKDHA, RUNX3, ELN, IGFBP2, SEBOX, SERPINA2, CDH2, SMAD6, MMP12, VCAM1, XYLT2, CRTAP, PLAU, BHLHE41, BMPR2, LTBP2, SOD2, CCND1, SMAD7, GUSB,
UXS1, TF, WNT7A, IGFBP5, SHOX2, PLAA, RUNX1, CCN1, ARSB, ENO2, TRPV4, MMP10, SMAD4, BMPER, NFKBIA, NELL1, IGF1R, GDF10, SIRT1, CD4, EPAS1, COL3A1, ITGA5, SFRP1, FOXD3,
B3GALT6, CCL2, OMD, POSTN, STAT1, LRP5, LTBP3, KIAA0586, PATE1, NPR2, CSGALNACT1, LECT2, ITGA2, CSN1S1, ARSH, ITGB1, MNX1, P3H1, PHOSPHO1, ICAM1, GH1, CAT, MAPK3, TWIST1, IL4,
VWF, VCL, GHR, KERA, CDH11, CASP8, MMP16, KRT86, HOXD4, TRAPPC2, IGFBP1, ITGA1, MMP17, SCX, THBS1, TLR4, FGF23, CCN3, THBS3, FGF4, BHLHE40, SDC2, COL5A1, ARSL, CRTAC1,
WNT5B, TWIST2, CXCL1, S100A11, AXIN2, DYM, MKX, PDGFB, NAMPT, IFT88, WNT11, CHPF, EVC, S100A4, FLT1, A1BG, IL10, SOX10, NCAN, ALX1, SDC4, HAND2, SMAD9, TGM2, HDAC4,
ACVR1, SLC25A32, WNT1, HSPA4, MMP28, CASP9, PTGER4, PRKG2, ADAMTS15, PPA1, FGF3, FGF10, ZNF470, NGFR, PAX9, FOXE1, PKDCC, HOXA11, FBN2, NKX3-2, HOXC8, SETD1A, TLR2, LOC102724852, DUS4L,
LEPR, ACTG1, HMGB1, JAG1, B2M, CTSL, ANXA2, CXCL8, THUMPD1, STAT3, FBLN1, ZSCAN25, NGF, DNAH8, ATF2, GPR22, HYAL2, JAK2, P4HA1, AGER, HDAC9, ACTB, CHST3, COL18A1, MGAM,
ESR2, SUMF1, CRELD2, SPIN3, HEBP1, HYAL1, ANXA6, ZNF155, FST, LGALS3, TGFBR1, CREB1, SLC20A2, SRC, HAS1, DLK1, SIK1, CYP27B1, GJA1, TGM1, SRMS, ADAMTSL2, P4HA3, TNFRSF1A, WNT16,
S100A9, FCGR1A, FOSL1, COL13A1, NPS, ADAM12, KDR, MXRA5, SEMA3A, MRAP, ZP2, COL6A6, CHST11, COL24A1, ZNF780B, EGR1, CLEC3B, CALCR, PGRMC1, S100A8, TST, IL18, MTOR, S100A1, MEF2C,
AMBP, TIMP4, SLC2A6, TRAF6, HSPG2, CCL3, OLR1, CDKN1A, SLC2A1, ANKLE1, INHBA, MTFR1, CHRDL1, IDUA, KLF10, CYP26B1, COG5, DUX4L4, DUX4L9, PTGS1, CSF2, HAS3, PANX3, LTBP1, ADAM15,
SMURF2, MFAP2, FSTL1, BSG, CCL4, MEPE, LTF, MDK, MECOM, LEF1, CASR, HNF4A, TGFBI, ILK, DSEL, FLNB, LIN28A, MCRIP2, PAX3, PCYT1A, DIO2, FASLG, FURIN, ODC1, EXTL2,
THBS2, NCAM1, GREM1, LGALS1, BCL2L1, SERPINE1, SOX8, LRP6, KLF4, NFAT5, AIRE, MYOG, ACKR5, EIF2AK3, NCOA1, CYTL1, AMIGO2, SPAM1, OTOR, CEBPB, LGR6, TERT, IGFBP4, TNFAIP6, ADAMTSL5,
NR3C1, RAC3, ARSJ, CALM1, HOXB2, CAPN2, RAC1, CALML4, SETD2, PADI4, RARG, ADAMTS16, BTF3L4, COL6A3, EMILIN3, ADAM10, EVC2, MIXL1, PCOLCE2, ZNF384, MAZ, KIAA1217, MFAP5, RETN, FBLN7,
DSPP, DDIT3, RARS1, B3GAT1, SEC23A, CDK4, P4HA2, CD151, ADAM8, C1S, RFLNB, RARRES2, TRIM47, PTGDS, DYNC2I1, CALM3, PLOD2, CSGALNACT2, CALM2, ZNF658, ZNF658B, CCL8, ECM1, MB, SULF1,
COL6A4P1, NID2, HLA-C, FTL, FBLN2, SLC2A9, EDN1, FOXN3, LGALS7, ADAM17, IGFBP6, FGFRL1, MAP2K3, MAP3K5, MANF, CEBPD, NR4A3, TEF, PDCD5, PDIA3, SPP2, PTPN11, F8, GNL3, ADAMTS8,
MED12, CCL5, FTH1, GRN, MET, USO1, SLX9, ARPP21, BECN1, CA2, MTR, GPC6, GADD45B, CAV1, PROM1, PDPN, RCOR2, PDGFRA, MTSS2, FZD2, ETS1, GCFC2, COL5A2, PRG3, ITGAM,
SPCS1, MMP19, ALOX5, CCL20, CDKN2A, CD47, COLEC11, ENPP2, TGIF1, RPS19, MELTF, IL1R1, MAPK11, WIF1, CTNNB1, MYF5, ITM2A, GPRASP3, TKFC, WDR5, HDAC1, GFAP, HSP90AB1, NID1, CREB3L2,
RFLNA, HS6ST2, ID2, IKBKB, GAS6, DLX3, PPIB, FOXC2, UBA52, ID1, OPTC, RELA, HSPD1, SLPI, PRR4, FABP4, C1QTNF3, PLA2G2A, GPC3, FILIP1, S100G, MUSTN1, HMOX1, COXFA4L2, TFG,
PPIA, RB1, GPX1, FZD1, DKK3, FGF17, SMOC2, SAA1, C1QA, EFEMP1, UNCX, COL16A1, KLHL42, SP5, CACNA1F, CHST13, LAYN, ZNHIT2, ADAMTS17, SENP6, MRI1, PPARA, TGFA, ADAMTS2, TRMT112,
CFL1, CFD, STC1, ITGA3, CAPNS1, ETV4, IDH1, FOXA2, CDC42, PDXK, HOXA3, ANXA1, AKAP8L, XPO4, PHEX, LRRC70, FGFR4, EGFR, RNASEH2A, CD79A, RPL13A, AR, CITED2, UBE2K, KNG1,
SERPINA4, POMC, SEC24D, JUND, KRT18, CTRL, BMAL1, CXCL3, ALCAM, SULF2, CDK6, F2RL1, TBX5, S100B, TMEM87B, GREM2, ALDH1A2, MCF2L, CXCL6, EDA, SFRP2, CMC1, FOXF1, CXCL2, SOX4,
C3, CCL18, GDF1, SELENOV, NT5E, ENOPH1, SPCS3, AZU1, XBP1, SERPINA1, GPI, THBS4, NANOGP1, ADAMTS14, UGP2, CXCR4, LDLR, MMP11, MPO, LCN2, TNFSF10, NFATC1, ALX4, TAGLN, ADAMDEC1,
TBC1D9, SCAF8, TMTC1, AQP1, IL6R, MYD88, NOTCH2NLA, CXCL5, GPX5, NOTCH2, AHSG, BCAP29, CSAG1, PTPN22, CRLF1, PTPRZ1, CCL3L1, NPR3, GPX4, DLX1, IDH2, ACP5, LIFR, CEBPZ, CHIT1,
CSF1, ANXA11, ID4, PXN, LTA, TCOF1, WDR20, PPBP, CD164, C5AR1, HGS, TCF4, MCM8, SUSD2, ITIH4, ANGPT1, HSP90AA1, CYS1, HPX, WDR43, PARP1, CARD17P, ALK, ATF4, HYAL4,
RCN3, AQP3, HHIP, P4HTM, LPL, CTSC, PAX7, HBP1, DKK2, SDC1, FLI1, ENO1, SP1, MYCLP1, BMP8B, SELE, ELF3, SRSF5, SOSTDC1, H4C3, H4C2, H4C1, H4C6, H4C5, H4C4,
H4C12, H4C11, H4C9, H4C8, TFRC, ACVRL1, H4C15, H4C14, ARID5A, MAF, H4C13, EWSR1, H4C16, CTHRC1, FGF7, TXNDC9, CNNM1, SNAI2, CD99, PLEKHA3, GPC4, CMKLR1, XCL1, E2F5, JAK3,
HLA-DPB2, TFAP2A, UTP15, MAPK9, S100A2, LARGE1, ITGA11, PTGES2, EXTL1, KDM1B, SOD3, AEBP1, RALA, CHRDL2, COL6A2, IL17RE, ERN1, UQCC1, PGF, HDLBP, HSP90B1, CSH2, DECR1, ID3, FARP1,
DPPA5, DUX4L8, OSBPL6, MT1A, OSR2, ZFTA, IL17RA, THRB, ENG, RRAS, ADCY9, KIF3A, MDM2, SUMO1, ALX3, FOXP3, DLL1, MBTPS1, IRS1, TNXA, EDNRA, SALL3, TNXB, MYBPH, KRT8,
CD86, MRC2, NF1, GOLGB1, POU5F1, FAM120A, KITLG, CHSY1, INSR, UNC93A, DCHS2, VIL1, BLOC1S4, SMARCAL1, HAPLN2, TBX4, BMP10, IL17RD, SLC13A1, LGALS4, MAPRE2, CHST1, POU5F1B, FGF5, GGCX,
SERPINB8, TMEM54, SYP, TICAM2, ADAM23, YWHAZ, TG, C1QC, CD19, LEPROTL1, IL2, PAX6, CRYAA, SPON1, KL, MASP1, CXCL10, EMP1, SUFU, PCSK6, ZNF706, IFT122, PRRC2A, MATK, FGF21,
TLE5, TYRO3, IL11, GSN, LHX8, ACVR2A, AMELY, CCL4L2, XRCC5, TTR, PRKN, FBL, GNPTAB, TLR1, SIX5, SETDB1, MYC, DEAF1, RCN2, PLA2G10, RHD, HRAS, FUS, DHFR, ELAVL1,
RECK, TOP1, CHRNA4, THRSP, RTN4R, RDM1, ABCB1, KRAS, CDK2, BCCIP, H2AX, TFPI2, TOMM34, HGF, G3BP1, GNRH2, GYG2, RTN4RL2, TYMS, CD9, ESS2, LOXL4, POM121L7P, MPZL1, C8A,
EIF2S1, NRAS, ADCY2, ZHX2, USF1, TSPAN1, CDO1, IFNA1, TFAP4, SQSTM1, JUP, MIR145, CENPC, ANPEP, ADRA1B, TIA1, PLAT, POT1, BIRC5, XIAP, SPATA13, SH3D19, SEMG1, CHRNA1, ADRB2,
DUX4L6, LDB3, CIITA, MUSK, RAD51, KCNN1, H3-7, IGHV3-30, KCNN2, H3-3B, H3-3A, RNASEL, TOMM20, MRM2, AMFR, KCNN3, FBLN5, FTSJ3, CDON, JAK1, HPSE, PABPC1, GSTT2, TMBIM6, DDX42,
SNHG12, HPRT1, MTAP, HRH1, FPGS, GSTT2B, EIF4E, ROCK1, PLOD3, CHRNE, ADORA1, RAD52, SYNCRIP, MCRS1, TNFRSF10A, PGR, SEC14L1, DDX19B, RPSA, LAMC1, NIBAN2, TDRD3, PLK1, CHERP, TSPAN4,
TNFRSF10B, ARFIP1, COPB2, STAT2, DCK, SS18, NR0B1, GSTM4, TNK2, LOXL3, TXN, CA9, VSIR, XRN1, ARHGAP31, DCP1A, NABP2, CENPV, PPP1R15A, GLMP, AP2B1, LOXL2, APLP2, SERPINB2, RAD51C,
CENPB, SLC25A37, P4HB, TNFRSF10C, GSTA1, H2BC26, H2BC18, RBM42, H2BC9, B3GNT6, H2BC5, ROCK1P1, H2BC1, TKTL1, TYK2, BTN3A3, RIGI, CCNB1, H2BC7, H2BC4, RASA1, SLC10A3, LHFPL6, MTMR12, RPS5,
ECT2, ARHGAP25, RGS8, USP10, SCG3, SERPINB10, LAMC2, KLRK1, SUGT1, SLC10A6, MSTN, SGCD, RPS3, DCP2, ULK3, BBC3, BTN3A2, SLC10A4, TNS1, MDM4, PRPS1L1, LAMB2, ZNF219, TKTL2, MMRN2,
GGH, DDX6, GSTA2, MIRLET7E, SERPINE2, CREBBP, WIZ, CENPS, YBX1, PDGFC, DSG2, DTX3, TIAL1, MYF6, PIGF, AKAP12, USHBP1, BAIAP2L1, MVP, VAMP4, PRPS1, MGAT5, MYO5A, PDZD4, RAPSN,
F3, TRIM24, PTK7, FLNA, TARDBP, LAMA4, LIG3, RRAS2, MLNR, ROCK2, LYN, LSM14A, HSPA1B, IFNB1, EPHA3, MMRN1, SSX1, MYOCD, PLAGL1, ADGRE5, MAP2K1, TBX1, EIF4G1, ITGA7, IFIT1,
SSPN, ACOT1, LSM14B, SSTR5, GYG1, CKM, RAB6C, AXL, KCMF1, SAMD4A, FTSJ1, GRIN3B, GADD45A, ITGA6, RGS10, EEF1A1P6, SFRP5, RB1CC1, EZR, SIM1, PRKDC, SGCA, SST, RASD1, CLSPN,
ASRGL1, DRAM1, MIR130B, CAPRIN1, EIF2AK4, ABCG2, GSTA3, PTEN, SKP2, GSTA4, APAF1, CD226, MYEF2, FAXDC2, TMSB15A, POLR3F, KCNA5, CD177, ADRB1, MAP3K14, FADS1, SRSF1, IFIT2, PVR, MTF1,
HNRNPA1, XRCC2, CALR, C19orf48P, PRELID1, CEACAM1, UHRF2, RGS2, STX6, TRIM5, ECD, P2RY2, XPR1, ARHGAP24, CETP, EIF3CL, ADAMTS20, ING2, BARHL1, RNF17, HDAC6, MYCN, APRT, VAMP7, PACSIN3,
GOLPH3L, HSPA1A, ATM, TRIO, CASC3, IRF1, SREBF1, ZNF43, PEF1, HEY1, FERMT2, FZD10, XAF1, LAMA5, HBEGF, MMP26, CGB7, FOXO1, MAEA, CGB5, MGST1, TNFAIP3, LAMB3, SSX4, SSX4B,
TMPO, PTCD3, GPR176, KIF5B, ZBP1, CASP8AP2, KIF2C, TMEM161A, TENM2, CHEK1, CGB3, CGB8, SH2D1B, DMD, TENM4, PHLDA2, POLI, DHX36, UTS2, ACVR2B, ZRANB2, GCA, ETF1, RTKN, NNAT,
G3BP2, METAP2, ATF6, MBD3, RPLP1, AGO2, KAT2B, MDC1, SH2D3C, WFDC1, DVL3, EIF3C, CYP4V2, DYRK1B, RHAG, CD248, SCG2, NAP1L4, CENPA, SRP9P1, SMARCA4, SRP9, TERF1, DSP, HLTF,
PAWR, SERPINB1, HAT1, NAB1, TENM1, BCL2L13, DAP3, ING3, GATD3, RAB27A, CHST2, CAPN5, EIF2AK1, TES, GBP2, ISG20, LYRM1, PNPLA4, ZNF395, JAM3, MAP3K2, WRAP73, TLK1, KRT75, B4GALNT1,
CD53, COL14A1, SPATS2L, VIM, FRK, TBX22, LPAR5, TLE1, ARID5B, GPC5, CDKN2C, TDP1, ANGPTL1, PLET1, PDLIM5, EMILIN1, EIF4H, SRF, LPAR3, RPS16, DAZAP2, NUCLEOLIN, PLCD1, PIAS2, ATP1B4,
TLCD3A, KMT2A, EXOSC8, NME1, CSK, HOXA4, NT5C2, GRB2, PDGFRB, IGLV2-8, NKX6-2, MSN, DEFB104B, BCKDHB, ARSG, AP2A1, GHSR, ABCB5, UTS2R, HNRNPD, YY1, CASP7, HLA-B, ARID1B, KCNB2,
DPYSL3, SLC35B2, PTCD1, CXCL14, FCF1, LAMTOR1, WRN, MRPS7, EDNRB, OAF, RACK1, ETV1, WDR48, STIM2, TCF25, RGS7, ARPC1A, TIAM1, EPS15, DLX4, GRM8, AARS1, STAG2, SMARCB1, CHGA,
F9, WASF1, APOL6, IRS2, ADK, BMI1, CLTCL1, ATP2A2, GAB1, ZNF253, EIF4EBP1, GRIK4, EEF1A1, ABCC3, DNMT3B, CSPG4, XAB2, CUL2, PLD2, PDZK1IP1, TMSB4X, KDM1A, EIF3M, GRIA4, EZH2,
MICB, RPIA, ZMYM3, ATG5, DVL2, ATG7, WNT2, MTBP, NMBR, MICA, GDF11, DAXX, GNA15, CARM1, HMGN5, CCND3, GNA11, NOTCH4, USP1, ELAVL4, SCARB1, ITGBL1, PRMT1, ADAMTSL1, UTRN,
CNR1, PHC3, CDK1, SUOX, TAF15, WEE1, CNN1, RAPGEF4, ZNF77, OS9, PYGB, HLA-DPA1, DBH, PYGL, CDC5L, LOXL1, PYGM, CACNA1H, NPTX2, SEC24C, CPEB1, SET, TRIM44, CIRBP, PRDX5,
RGS5, VCP, NACC1, PON1, HHEX, MIR17, PRR11, PRTG, GCNT4, ELAVL2, RPS6KA1, KCNIP4, BAG5, MAGEC1, KDM4B, RPH3A, SFMBT1, CSH1, ENDOG, MSC, PTPRN, KHSRP, MYCL, ZBTB7A, VAMP8,
NACA3P, COL19A1, AFAP1L1, ESD, G6PD, LIG4, JDP2, MMP15, LRIG1, BRCA2, ARHGEF2, ATXN2, SETBP1, MIR93, SLC28A2, CELF1, CPEB4, BRD3, PIF1, CT45A1, NFATC2, PIK3CA, SERPIND1, POLR1A, SLC52A2,
GPC1, SERBP1, MAGEA10, TSPAN2, IFNA2, PACS1, DOC2A, MED31, FADD, XRCC3, TNIK, CDC25A, CDK19, IL15, BIRC6, PITPNM1, FAM20B, HNRNPA3, SLAMF6, CCND2, GCNT1, SCYL1, TAPBP, YWHAQ, WRAP53,
EIF4A3, PI4KB, SLC29A3, ADRA2C, COPS3, CD55, GCNT2, EIF4B, EIF4A1, RPL30, KLF5, LRRN3, UBASH3B, MAGOH, ZBTB18, PQBP1, MUC15, STAU1, DDX39A, LSM1, ZBTB38, APOE, PGK1, NPY, CPE,
ERG, SLC1A3, METAP1, PRPS2, SGCG, FGF22, ART3, ATE1, MBOAT2, SLC10A1, MAGOHB, RAB3GAP1, RXRA, DVL1, MAEL, SLC35D1, PUM2, COPA, EDAR, TH, TRMT1, SUCLG2, ADAM22, HS6ST3, ELOC,
PUM1, MX2, HERC1, EIF3F, RPL26L1, PDE7B, RPL31, MEX3C, PIDD1, HIVEP2, KANK2, DERL1, MSI2, UFD1, DDX1, CAMKV, GPR87, CDH1, KLK4, NOTCH3, PMAIP1, SLC1A2, CAPN7, F2, DACH1,
GAK, IMPDH2, UBQLN2, MIR21, STX7, RAD17, TFAP2B, PGAM5, XAGE1B, CTNNA3, HSD3B2, ADA, PON2, PRICKLE1, CCNG1, RASIP1, RDX, SGPL1, SFTPA1, STX3, PYY, DAG1, NME3, NME4, DNASE2,
TUG1, BDKRB2, SPAG5, ANGPTL2, CCR1, SCARB2, FASN, CTNNA2, VEGFB, SIK3, MIR183, SNIP1, MIR190A, DNMT3A, TFE3, CREB5, TMOD4, TRAF3IP2, VEGFD, FADS2, SLC25A16, AURKB, UNC50, TLR3, BDKRB1,
MZF1, PEX14, CD81, KDM4D, IPO9, STEAP1, PRSS58, CCL15, DNAJB13, DES, EDN3, FFAR4, DGCR8, P3H2, NLE1, DSC2, SCN3A, PID1, FOSL2, ABCA1, GRIN2D, GPANK1, SV2C, KCNMA1, TRPV2,
PTPN3, APBB2, MMS19, E2F1, BCL2, SLCO4A1, SSTR3, CYP2J2, ARHGEF1, SLCO1C1, ADRA1D, TNFAIP1, SMARCE1, ARID4A, CARMIL1, AIFM1, DAPK1, FER, STX18, GNAT3, UAP1, BCL2L11, HMGB2, INSL4, GSS,
CRABP1, FGF13, PNMA2, SSX3, DNASE1L3, RPL7P32, RPL26, PLVAP, RIMS3, SCN10A, AACS, ROR2, CDC6, SDCCAG8, MLN, LAMP1, DLX6, DNM2, MFN1, RPL32, MYBL2, EYA3, CBX3, CDC37, SDHAF2,
MAP4, SMARCA5, HOXA5, CIDEC, XPO1, HDAC11, MIR217, NDUFS2, IGBP1, PBK, GPR78, UCN2, KRT19, IFNA8, ARR3, ZYX, PRC1, ITPR3, MBD4, ULBP2, ADRA1A, CYP17A1, HS6ST1, PYROXD2, MX1,
ITGAV, SOCS3, CTSA, ADAR, TAT, CDKN1B, GAGE12F, ETV5, RAPGEF3, SH2D4B, AHI1, STOML2, ZIC1, PNPLA3, EEF1B2, RARB, MLC1, ARHGEF11, PRG2, DCTD, GYPA, CHST10, DNMT1, RHEB, PEG3,
BAG1, FOXA3, FZD3, RNASE2, ERBB2, SMUG1, AOC3, CCL13, CASP6, CRK, DAND5, RASSF1, TIMD4, ZEB2, STK24, TBX2, EFNA5, HS3ST1, EPHA2, PRL, GAL, PCDH7, LIPI, CBX5, WT1,
MPG, SYCN, EEF1D, ARPC5, FIP1L1, ANG, OSTF1, ELAVL3, TOP2A, TPRG1L, NFIB, AHCY, FOXP1, NHERF1, HLA-DMA, MCC, BCL2A1, NDN, ACHE, TSFM, CD6, NFIA, GAP43, KLF2, IGHV1-2,
TNFRSF14, LIMK1, CREM, ITGA4, U2AF2, FRS2, YES1, LTBR, FAT1, RNF112, ADD1, SMARCA2, TP53AIP1, REST, ATOH8, PRKRA, PTK2, PTOV1, CYREN, CA13, HNRNPK, PLK4, LPP, PKDREJ, YEATS4,
HDAC5, SGK1, EIF5A, ACOX1, TSHR, YWHAG, APOBEC3B, CYP20A1, ESRRA, BCOR, DIABLO, PLA2G6, ELOB, ATRX, SLC7A5, MECP2, NMS, BCL10, CDC27, ZKSCAN7, MCM7, ADIG, PDCL2, FBN3, RND1,
BCO1, NMB, GGA3, CNGA1, ERVW-1, ASAH1, PPP2R3A, TFEC, GPLD1, EIF5, SIGLEC10, KRT6B, GAGE12I, ANO2, MBOAT4, NAA10, SYT3, C5, CLDN3, AP1M2, KARS1, RPS6, SCNN1B, CCT5, PARK7,
ULBP1, XRCC4, RGS4, DNASE1L1, ADGRG1, ATG3, LPA, RBP3, CAPN3, AP2M1, FXR1, BIN2, FOXF2, PRKAG2, MRTFB, CD36, BICD1, SALL1, VAMP3, GALR1, CNP, FGF12, SGCB, BASP1, SGCE,
MAGEA4, DACT2, JARID2, NUCB2, SON, TNFRSF11A, COL22A1, RXRB, NTPCR, RAB3D, GLS, GGA1, GSAP, PLA2G5, HELB, CACYBP, PNPLA2, PLEK, PRKCD, ZC3H12A, CLDN4, WIPF2, AAAS, TNFSF9, TBXAS1,
PDCD1LG2, ATG4B, MC1R, ERCC6, TRPC4AP, KRT4, PHLDA1, WNT2B, CHKB, SYTL4, SRSF3, GLMN, BMP2K, STK26, FZD7, FRY, FXR2, DENND2B, PAM, MORF4, USF2, PIR, NBPF10, MLX, CSNK2B,
ANGPTL4, RRM1, PIAS4, AICDA, KLK11, MIR100, TNS3, POPDC1, GLS2, WNT8B, RBMS2, HDAC2, TCF19, CRAT, IGF2BP1, COBL, OXTR, HOXC11, PLS3, PCBP2, RFC2, KRT15, MAGEA1, SRSF2, CEL,
ADGRG6, CASP10, HINT1, KRT6A, TAOK1, SAG, ITGB8, HMBS, RAB27B, HEXB, SMN2, CDSN, HDGF, ITGB6, SYNJ1, MKNK1, CDC7, CCL4L1, OR10A4, SKP1, ZFP36L1, LCMT2, CHGB, TFEB, TWF1,
KPNA2, MRC1, VEGFC, TRNAU1AP, FECH, CAMK1D, C4BPA, HSF4, ASIC3, SCNN1A, ZNF629, ZNF763, ZNF501, PEX19, TNFRSF13B, DGKB, EPB41L1, HAMP, ZNF569, PDE1C, CREBZF, USP18, CISD1, RASSF3, ITGB7,
RGN, SOX21, XCR1, MIR31, FOXD2, SCN8A, C11orf58, SALL4, NPHP3, IL6ST, NPAS4, KCNA4, CLCN6, SLC40A1, ZNF44, E2F4, EBP, KHK, SIX4, APOB, WTIP, SCUBE3, GJA4, IRF6, ZP3,
SREBF2, SYT7, REEP5, MED14, FDPS, KLF6, ATG14, LPAR2, DACT1, MIR22, LONP1, DKKL1, TOPORS, HOXC10, RHPN1, ANXA7, MEA1, IL9, MLPH, DEFB105B, POU6F2, KLHL25, SERPING1, TMPRSS2, KCNA3,
MKI67, IRF4, PATZ1, ZNF436, AKT2, RAP1A, CES1, CCDC88C, BCL6B, LHB, MSI1, ARHGDIB, TRPM8, PTGES3, HLA-A, DHPS, OGT, AFP, ITGA2B, CDKN2B, RLN1, CCNH, EVPL, TXN2, WNT10B,
VLDLR, GNRH1, ABCC2, MAD2L2, PSMA2, CDC20, PLLP, RPN2, PER3, CBX2, RPS19BP1, PRAME, ARHGEF16, CPLX2, IFI16, FBXO9, MEFV, MIR133B, ZFX, SLC39A8, BCR, TMEM245, BCL11B, HSD17B4, PDCD4,
ADGRL4, SULT1A3, CCKAR, SLC67A1, ZFP36, TNNI2, MMP27, AKT3, HOXD1, SGSH, EPB41, MGAT4C, FANCB, FGF6, DOCK4, UQCRC1, NDUFA5, SCRG1, PCCA, PAF1, SLC9A6, SNAP23, COL7A1, PARVA, TYMP,
KCNJ10, LIG1, FLT4, SLC34A1, NBL1, ST13, EXTL3, MLKL, SERPINC1, PDE7A, P2RX3, SULT2B1, APOA1, SGCZ, BIRC3, CCKBR, SASH1, HLA-G, PIN1, LGALS3BP, PLAC8, TRAP1, PPP1R12A, EMCN, NAV1,
ITGB4, RO60, DSG3, SACS, VASN, ANXA8, CHMP1A, TDP2, PRMT5, EFNA1, KMT5C, TRPC3, MEP1B, STRA6, AP3M2, GALNT3, NHP2, EFEMP2, MEP1A, DYNLRB1, AGO1, BCAM, MARK3, TACSTD2, EVL,
KRT5, HK1, MXD3, TUSC3, NUMBL, CYLD, ARHGAP44, TNFAIP2, CLGN, HDAC3, CTNNAL1, PSMC5, COA8, LSR, RBM14, FGF11, PRMT6, CAPN6, SMG1, RHOJ, CD2BP2, P2RX7, NCS1, FAIM, ANXA3,
HMGA2, BIRC7, EPHA5, TRPC7, TMPRSS15, RET, MRPL58, PLCE1, NFKB2, IARS1, OPLAH, RLIM, CYGB, KLK15, CHRM3, RALBP1, MYOM2, ADAM28, LIPE, ANGPTL7, MED19, LDHA, GOT2, TRPV1, GGTLC2,
ABCG1, TNFSF13B, IFITM2, GZMH, HINFP, CCNF, KLRC3, TSN, CELSR3, CETN1, ACTN1, SPART, MSH2, PROS1, SERPINB6, SIAH1, DNAJB1, CUL4B, MUS81, APP, KCNK2, TARS1, CLEC11A, CD82, DYNC1H1,
ZDHHC13, SYN3, USP33, CDC25C, MTX2, DUS2, SLC75A1, FHIT, GDF15, LRR1, PRIMA1, DSTN, PEBP1, METTL13, TUFT1, PLAUR, PANX2, OPRM1, SLC22A3, ACTN2, PTBP2, GRB7, ANTXR1, EDIL3, APEX2,
PTPN12, CD83, CAMK1, MAP3K20, EPHB2, DSC3, NEU2, PDE1A, SOCS1, MME, NSF, DAPK2, TGOLN2, ASNS, TET1, HCK, CCR5, MAPT, SNW1, F12, GNAQ, SLC20A1, ENOX1, SP9, SSR2,
NELL2, DAD1, HRH4, LZTS1, HSPA5, ADORA2A, PDE11A, CBFB, KCNJ8, PRODH, SOCS2, ULK1, BRAF, SERPINA5, PTPA, SPRY1, RXRG, DPP7, MT3, SHARPIN, TGFBR3, TSPAN8, CCDC80, TTN, ATP12A,
SORD, PAX5, LINC00207, CLTC, ATP4A, MRAS, ANK1, RPS18P12, TNFRSF12A, UPF2, SSBP1, MRO, MFGE8, MAGEA3, ACTA1, CALB2, CYP1A1, CXCL16, KDM3A, DOK2, ARSA, RPS18, S100A10, CRYZ, CLEC2D,
BHMT, OXA1L, TPM1, HLA-DRB1, CD63, CTSF, PCSK2, TET2, IRAK4, MYO6, NPTXR, AVIL, DISC1, RPS9, SART3, KREMEN1, IMPDH1, KLK8, STX2, RLN2, MYB, CADM1, CD276, SYVN1, BUB1B,
MINPP1, CA3, CTBP1, LSS, PTBP1, MEF2D, GAGE1, PFN2, GIT1, CRADD, INHBB, CNN2, MAP2, PKP1, ENAH, CCAR2, DCLK1, C9orf72, HIVEP3, ADAMTS13, SLC25A3, PPP1CC, MOGS, ACE2, BOC,
RIPK2, ANO6, GFER, TLR9, KHDRBS1, C1R, CARS1, PDE3A, NFIC, IFNA21, PCDH11Y, NFIX, PTCH2, CALU, AURKA, CCR3, TSKU, GML, SMYD3, TMEM119, DNASE1, UBE2J1, MTA1, F2R, SNAI1,
EGFL7, PDE4B, NFKB1, STAT5B, ADAM9, TPR, ATF5, HNRNPA2B1, DMRT2, NOCT, H2AC20, DDX24, DRD3, FES, COL15A1, H2AC18, H2AC19, SMPD2, KLF8, TRIM21, SMPD3, CRHR2, SLC17A7, SCGB2A1, SSTR4,
GABARAPL2, SLC17A6, KIF17, MAP3K1, SLC3A2, STMN1, PCDH11X, RDH11, CDK7, CSF1R, ADIPOR1, RPL11, CCR4, ST14, CDKN1C, RAC2, RPL18, LIN52, GNG12, NME2, XPNPEP1, TCF15, ASIC1, SCIN, ANO8,
IFNA17, CTSV, DDR1, FGFBP1, KLF3, HNRNPDL, ST3GAL5, PPAN, GGT2P, COPS5, NLRP7, CYP1B1, SRI, MINK1, MCF2, CD24, CANX, RPL7, KLF15, PRF1, TRIM15, RIPK3, PTPN1, LIN37, TRIM10,
CYTIP, BCHE, SLC10A2, CRYGD, CAST, TP53INP1, MYBBP1A, KTN1, ROS1, CD80, SMURF1, NRCAM, ECEL1, RAP2A, FHL2, EFNA4, IL33, RASSF5, SORT1, CA4, BCAR1, NKX2-2, CALB1, CSNK1E, RIPK1,
KCNK9, SPINK1, TNFRSF13C, SLC12A3, BAG6, ABCC1, STC2, PSMC6, BMF, GALP, SP110, PDE4C, PRSS1, MERTK, SLC25A29, ITGB3, LCK, SH3BP5, ZNF224, MTCH2, ANKRD37, EPHB4, CDH13, ALOX5AP, TXNRD2,
SEPTIN5, DAZL, BANF1, PDE8A, RBM3

Gene set: cartilage
A specialized, fibrous connective tissue, forming most of the temporary skeleton of the embryo, providing a model in which most of the bones develop, and constituting an important part of the growth mechanism of the organism. It exists in several types, the most important of which are hyaline cartilage, elastic cartilage, and fibrocartilage. Also used as a general term to designate a mass of such tissue in a particular site in the body. (BRENDA Tissue and Enzyme Source Ontology, BTO_0000206)
